# retina

Organism: Drosophila melanogaster
Source: Alliance of Genome Resources curated wild-type expression

The array of photoreceptors and the cells that support them in a compound eye.

Genes expressed here (93):
- 14-3-3zeta (14-3-3zeta): (adult stage, RNA in situ) PMID:1349290
- Appl (beta amyloid protein precursor-like): (adult stage, RNA in situ) PMID:2127912; (pupal stage, RNA in situ) PMID:2127912
- ara (araucan): (adult stage, in situ reporter) PMID:14636555
- arm (armadillo): (pupal stage, immunohistochemistry) PMID:15470418
- Arr1 (Arrestin 1): (adult stage, RNA in situ) PMID:1689056
- Atpalpha (Na pump alpha subunit): (adult stage, immunohistochemistry) PMID:2540956; (adult stage, immunohistochemistry) PMID:20336468
- Bdbt (Bride of doubletime): (adult stage, immunohistochemistry) PMID:24210908
- ben (bendless): (adult stage, RNA in situ) PMID:8394720; (pupal stage, RNA in situ) PMID:8394720
- boss (bride of sevenless): (pupal stage, immunohistochemistry) PMID:1857416
- brp (bruchpilot): (adult stage, immunohistochemistry) PMID:21760878
- Calx (Na/Ca-exchange protein): (adult stage, northern) PMID:9294196
- CaMKII (Calcium/calmodulin-dependent protein kinase II): (adult stage, western) PMID:19254957; (adult stage, RNA in situ) PMID:10403830; 1 more
- CanA-14F (Calcineurin A at 14F): (adult stage, RNA in situ) PMID:21917797
- CanB (Calcineurin B): (adult stage, RNA in situ) PMID:21917797
- CanB2 (Calcineurin B2): (adult stage, RNA in situ) PMID:21917797
- caps (capricious): (pupal stage P6, in situ reporter) PMID:22794263; (pharate adult stage P8, in situ reporter) PMID:22794263; 1 more
- CarT (Carcinine transporter): (adult stage, in situ reporter) PMID:26653853
- caup (caupolican): (adult stage, in situ reporter) PMID:14636555
- chp (chaoptin): (larval stage, RNA in situ) PMID:2143163; (pharate adult stage P15, immunohistochemistry) PMID:2143163; 31 more
- Cngl (Cyclic nucleotide-gated ion channel-like): (adult stage, immunohistochemistry) PMID:10886412; (adult stage, RNA in situ) PMID:10886412
- Csp (Cysteine string protein): (adult stage, RNA in situ) PMID:2129171
- Dg (Dystroglycan): (adult stage, immunohistochemistry) PMID:17215867
- Dgk (Diacyl glycerol kinase): (adult stage, RNA in situ) PMID:1321433
- Eaat2 (Excitatory amino acid transporter 2): (adult stage, northern) PMID:9989583
- ec (echinus): (pupal stage, RNA in situ) PMID:17612403; (pupal stage, in situ reporter) PMID:17612403
- elav (embryonic lethal abnormal vision): (pharate adult stage P9, immunohistochemistry) PMID:1716300; (adult stage, immunohistochemistry) PMID:1716300
- Fatp1 (Fatty acid transport protein 1): (adult stage, RT-PCR) PMID:22844251
- Fbxl4 (F box and leucine-rich-repeat gene 4): (adult stage, RNA in situ) PMID:14963491
- fra (frazzled): (pupal stage P7, immunohistochemistry) PMID:22794263; (pupal stage P6, immunohistochemistry) PMID:22794263; 1 more
- fusl (fuseless): (adult stage, immunohistochemistry) PMID:18385325
- fwe (flower): (pupal stage P6, in situ reporter) PMID:23810538; (pharate adult stage P8, immunohistochemistry) PMID:23810538; 3 more
- Galphai (G protein alpha subunit i): (adult stage, immunohistochemistry) PMID:2108229
- Galphaq (G protein alpha subunit q): (adult stage, northern) PMID:2125225
- Gdap1 (Gdap1): (adult stage, in situ reporter) PMID:25122658
- Gga (Golgi-localized, gamma-adaptin ear containing, ARF binding protein): (adult stage, immunohistochemistry) PMID:21923734
- gogo (golden goal): (pupal stage P6, immunohistochemistry) PMID:18341990
- Gprk1 (G protein-coupled receptor kinase 1): (adult stage, western) PMID:1662381
- Gprk2 (G protein-coupled receptor kinase 2): (adult stage, western) PMID:1662381
- Gyc76C (Guanylyl cyclase at 76C): (adult stage, northern) PMID:7759483
- Gycalpha99B (Guanylyl cyclase alpha-subunit at 99B): (adult stage, immunohistochemistry) PMID:7797526
- Hdc (Histidine decarboxylase): (adult stage, RNA in situ) PMID:8096176
- Ih (I[[h]] channel): (adult stage, RT-PCR) PMID:25831426; (adult stage, western) PMID:25831426
- inaD (inactivation no afterpotential D): (adult stage, immunohistochemistry) PMID:7826638
- Ipp (Inositol polyphosphate 1-phosphatase): (adult stage, protein function) PMID:9655509
- Itpr (Inositol 1,4,5,-trisphosphate receptor): (day 1 of adulthood, western) PMID:10833300
- kis (kismet): (third instar larval stage, immunohistochemistry) PMID:18832354
- kst (karst): (pupal stage, immunohistochemistry) PMID:15470418
- lilli (lilliputian): (third instar larval stage, in situ reporter) PMID:22275119
- mir-1000 (mir-1000 stem loop): (adult stage, in situ reporter) PMID:25643297
- mir-210 (mir-210 stem loop): (adult stage, in situ reporter) PMID:30670478
- Mlf (Myelodysplasia/myeloid leukemia factor): (adult stage, immunohistochemistry) PMID:12354791
- mnb (minibrain): (adult stage, immunohistochemistry) PMID:7857639
- Mppe (Metallophosphoesterase): (adult stage, immunohistochemistry) PMID:21804530
- ninaB (neither inactivation nor afterpotential B): (adult stage, in situ reporter) PMID:17452532
- ninaE (neither inactivation nor afterpotential E): (pharate adult stage, in situ reporter) PMID:11850625; (adult stage, in situ reporter) PMID:11850625; 2 more
- norpA (no receptor potential A): (adult stage, western) PMID:8340420
- nrv1 (nervana 1): (adult stage, immunohistochemistry) PMID:20336468
- nrv3 (nervana 3): (adult stage, immunohistochemistry) PMID:20336468
- Nrx-1 (Neurexin 1): (adult stage, immunohistochemistry) PMID:23352167; (adult stage, western) PMID:23352167
- Pdfr (Pigment-dispersing factor receptor): (adult stage, in situ reporter) PMID:20394051
- per (period): (adult stage, in situ reporter) PMID:10842219; (adult stage, in situ reporter) PMID:19874792; 1 more
- pHCl-1 (pH-sensitive chloride channel 1): (adult stage, northern) PMID:12390512
- Pkc53E (Protein C kinase 53E): (adult stage, northern) PMID:2720775
- Pph13 (PvuII-PstI homology 13): (adult stage, RNA in situ) PMID:10525194
- PRL-1 (PRL-1 phosphatase): (pharate adult stage P8, immunohistochemistry) PMID:23641863
- Psn (Presenilin): (prepupal stage, immunohistochemistry) PMID:10662508; (pupal stage, immunohistochemistry) PMID:10662508; 1 more
- qtc (quick-to-court): (adult stage, RNA in situ) PMID:10747058
- rb (ruby): (adult stage, northern) PMID:10790396
- rdgC (retinal degeneration C): (adult stage, immunohistochemistry) PMID:1316807
- rdhB (retinol dehydrogenase B): (adult stage, RNA in situ) PMID:14963491
- Rdl (Resistant to dieldrin): (adult stage, northern) PMID:12390512
- Rh7 (Rhodopsin 7): (adult stage, RT-PCR) PMID:28840790
- rst (roughest): (pupal stage P5(ii), RT-PCR) PMID:21857931; (pupal stage, RNA in situ) PMID:7503814; 10 more
- rtp (retinophilin): (adult stage, RNA in situ) PMID:14963491
- rut (rutabaga): (adult stage, in situ reporter) PMID:9120439
- santa-maria (scavenger receptor acting in neural tissue and majority of rhodopsin is absent): (adult stage, in situ reporter) PMID:17452532
- Scgbeta (Sarcoglycan beta): (pupal stage P7, immunohistochemistry) PMID:16875661
- sdt (stardust): (adult stage, western) PMID:20861315; (adult stage, western) PMID:17603117; 2 more
- SecCl (Secretory chloride channel): (adult stage, northern) PMID:12390512
- shg (shotgun): (pupal stage, immunohistochemistry) PMID:15470418
- shi (shibire): (adult stage, transcript expression) PMID:1478960
- sina (seven in absentia): (pupal stage P7, immunohistochemistry) PMID:2146028
- SK (small conductance calcium-activated potassium channel): (adult stage, immunohistochemistry) PMID:21957252
- SREBP (Sterol regulatory element binding protein): (adult stage, western) PMID:30737130
- t (tan): (adult stage, immunohistochemistry) PMID:21571070
- tau (tau): (adult stage, western) PMID:11578871
- tim (timeless): (adult stage, immunohistochemistry) PMID:10842219; (adult stage, in situ reporter) PMID:10842219
- trp (transient receptor potential): (adult stage, immunohistochemistry) PMID:22952921; (adult stage, RNA in situ) PMID:14963491
- trpl (transient receptor potential-like): (adult stage, in situ reporter) PMID:24013593; (adult stage, immunohistochemistry) PMID:22952921
- veli (veli): (adult stage, immunohistochemistry) PMID:18177979
- verm (vermiform): (pharate adult stage P9, RNA in situ) PMID:18428030; (adult stage, immunohistochemistry) PMID:18428030; 2 more
- vnd (ventral nervous system defective): (adult stage, RNA in situ) PMID:21422076
- Xpac (Xeroderma pigmentosum group A-like): (adult stage, in situ reporter) PMID:7673233

Further genes annotated to more specific terms (170):
Abi, Act5C, Actbeta, Amph, aop, aos, aPKC, Arr2, ato, B-H1, B-H2, Balat, bbg, Bgb, bi, bif, Bsg, Cad99C, CadN, cdi, Cds, CG14160, CG15522, CG7985, cindr,
ck, Clk, Cpn, Cpr66D, Cpr72Ec, crb, crp, cry, Crys, ct, CtsL1, da, dac, Delta, dlg1, Dlip3, dpr1, dpr11, drd, dve, e, E(spl)m8-HLH, E(spl)mdelta-HLH, Egfr, Eip93F,
emc, Eps-15, ewg, faf, Fas2, Fmr1, ft, ftz-f1, fz3, gl, GLaz, hbs, HisCl1, hth, jeb, Jra, js, jub, Kap-alpha3, Khc, kirre, klg, klu, ktub, lama,
lz, mats, mbl, Mcm2, melt, Mmp2, morgue, mri, mspo, Myo61F, nonA, oc, par-6, Patj, Pect, PlexA, pnt, primo-1, primo-2, pros, psq, Rab1, Rab10, Rab11, Rab14,
Rab18, Rab19, Rab2, Rab23, Rab27, Rab3, Rab30, Rab35, Rab39, Rab4, Rab5, Rab6, Rab7, Rab8, Rab9, RabX1, RabX4, RabX5, RabX6, Rala, RasGAP1, retinin, Rh2, Rh3, Rh4,
Rh5, Rh6, rho, Rich, ro, robo3, run, S, salm, Sans, sca, sdk, Sema1a, sens, seq, sev, sktl, Smr, sNPF, sns, so, sona, spg, spi, spin,
Spred, ss, stan, Su(H), sv, svp, Syn, Synj, Ten-m, tgo, Trl, trn, ttk, uzip, w, waw, Wnt4, wts, X11L, Xport-A

Identifier: FBbt:00004200
Parent terms: is a portion of tissue; part of eye; part of adult peripheral nervous system
Child terms with annotated genes: pigment cell (40); ommatidium (192); interommatidial cell (16); dorsal rim area (6)
